microRNA: rno-miR-489-3p
Species: Rattus norvegicus
Database: miRDB v6.0
Method: targets predicted by MirTarget, scored from 50 to 100; a score above 80 is most likely real

Predicted targets, score 80 to 90 (24):
Adcyap1r1 Akirin2 Arg1 B4galt3 Bod1 Cptp Dcn Dgkg Mier3 Mns1 Moap1 Mtch2 Paip1 Pbld1 Pde7a Pnisr Ppp1r2 Relch Ripk4 Rnf111 Slc10a2 Slc13a5 Srsf1 Zfp655

Predicted targets, score 90 to 100 (10):
- Kcnk1 (potassium two pore domain channel subfamily K member 1)
- Lmnb2 (lamin B2)
- Lrrc40 (leucine rich repeat containing 40)
- Nrip1 (nuclear receptor interacting protein 1)
- Pkd2l2 (polycystin 2 like 2, transient receptor potential cation channel)
- Pkp1 (plakophilin 1)
- Ppp1r14c (protein phosphatase 1, regulatory (inhibitor) subunit 14c)
- Shisa7 (shisa family member 7)
- Slc2a13 (solute carrier family 2 member 13)
- Trabd (TraB domain containing)
